# RNA trimethylguanosine synthase activity (GO:0071164)

Organism: Mus musculus
Source: miEAA, GO Annotations indirect mature

microRNAs (3):
mmu-miR-297a-5p, mmu-let-7b-5p, mmu-miR-362-5p
